Gene group: N-myristoyltransferase family (NMT)
Species: Homo sapiens
Database: HGNC gene groups
Description: References: PMID:37230588.
Identifier: HGNC group 3561

Members (2):
- NMT1 (N-myristoyltransferase 1)
- NMT2 (N-myristoyltransferase 2)
